# GOMF_GTP_DEPENDENT_PROTEIN_BINDING

Organism: Homo sapiens
Source: MSigDB 2026.2.Hs, GO molecular function

GTP-dependent protein binding

Members (24):
RAB3D, EXOC2, RAB5B, CDC42, UNC13B, DNM1L, AP3B1, RAB3B, EEA1, RAB3C, AP1G1, RAPGEF6, RAC1, RAB32, ARL13B, EXOC4, PARD6A, RAPGEF5, MRAS, RAB38, RAB34, ARFIP2, RAB3A, HPS6

Exact source: GO:0030742
